Disease: autosomal recessive nonsyndromic deafness 101
Species: Homo sapiens
Database: Rat Genome Database disease ontology annotations
Description: An autosomal recessive nonsyndromic deafness that has material basis in mutation in the GRXCR2 gene on chromosome 5q32.
Identifier: DOID:0110462
Synonyms: autosomal recessive deafness 101; AUTOSOMAL RECESSIVE NONSYNDROMIC HEARING LOSS 101; DEAFNESS, AUTOSOMAL RECESSIVE 101; DFNB101; GRXCR2-related condition
Parent terms: is a autosomal recessive nonsyndromic deafness
Evidence codes: IAGP association of genotype and phenotype

Genes annotated directly (1):
- GRXCR2 (glutaredoxin and cysteine rich domain containing 2): IAGP from OMIM; IAGP from ClinVar PMID:25741868; IAGP from ClinVar PMID:28492532
